Therapeutic Target Database, clinical trial target

Drugs by highest clinical status
Phase 2: NOX-H94 (inhibitor); PTG-300; LJPC-401
Phase 1: Hepcidin mab; LY2787106
Preclinical: 12B9m

Function: Has strong antimicrobial activity against E.coli ML35P N.cinereaand weaker against S.epidermidis, S.aureus and group b streptococcus bacteria. Active against the fungus C.albicans. No activity against P.aeruginosa (PubMed:11113131, PubMed:11034317).
Class: Hepcidin family
Synonyms: Putative liver tumor regressor; PLTR; Liverexpressed antimicrobial peptide 1; LEAP1; Hepcidin20; Hepc25; Hepc20; HAMP
Gene: HAMP
Target: Hepcidin (HAMP)
